Organism: Gallus gallus
Source: Gene Ontology annotations
Aspect: molecular function
Evidence codes: IBA biological aspect of ancestor; IEA electronic annotation

Genes annotated directly (3):
- APOB (apolipoprotein B): enables, IBA; IEA
- LRPAP1 (LDL receptor related protein associated protein 1): enables, IEA; IBA
- MESDC2 (mesoderm development candidate 2): enables, IBA; IEA

Genes annotated directly: enables, IEA (11):
APOA5, CLTC, CLU, DNAJA1, HSP90B1, LANCL1, LDLRAP1, PCSK9, PICALM, SACS, SNX17

GO term: low-density lipoprotein particle receptor binding
Binding to a low-density lipoprotein receptor.
Identifier: GO:0050750
Synonyms: LDL receptor binding; low-density lipoprotein receptor binding
Parent terms: is a lipoprotein particle receptor binding
